GTF2IRD2 (GTF2I repeat domain containing 2)
Homo sapiens, ChEA3 tissue library, upper GI

Content: genes co-expressed with the factor in samples of this tissue

Co-expressed genes (300):
FYB2, ZKSCAN3, GABPB2, C4orf36, FAM221A, HTN1, SLC35E3, HELB, CA5A, KPNA5, PCDHA4, ZNF486, MCF2L2, RAD9B, P2RX5-TAX1BP3, FSIP2, SNX22, UNC13C, DHFR2, RNFT2, EDF1, SEC14L6, IGHVII-30-43, GPALPP1, DOCK8-AS1,
SCLY, MS4A2, RPS6KA5, CFAP69, HLA-DOA, ZNF169, ZNF677, CRX, RPAP2, SULT1B1, ZNF347, STK3, ATP9B, MMS22L, MGAT4C, NECTIN4-AS1, TSLIG3C, ACBD7, ABCC9, CFAP54, TTC7B, ITK, TRIM73, NAV3, HLA-DQA1,
DAPK2, GRAMD4P3, XRCC2, KYNU, MOGAT3, RP11-745O10.4, FAM228B, MAB21L3, CCL5, C5AR2, CCDC27, CLN5, CYSLTR1, RP11-286N22.8, DET1, SAG, MDM4, SGK3, SCD5, TCAF2, STMND1, TMEM236, SPATA6L, WDPCP, WTIP,
FRK, KCNE4, FTO, KCNV1, TMEM45A, XAF1, FBXO15, ASB3, KLRD1, ZNF471, MPV17L, TFPI, FCRL5, SHISA9, SLC13A1, ABHD1, TMC2, ZNF333, ATXN3, ZC3H11D, C12orf43, TMCO5A, CCDC122, ASTN2, ZNF37A,
XKR9, INTU, NUGGC, NOPCHAP1, KCNJ15, ACBD4, SPTLC3, KIR3DX1, MS4A10, TRIM72, GNRHR2, MYCBPAP, FAM241A, KIAA0586, ZBTB8B, USP49, USP33, DUSP19, KIAA1328, VGLL3, TMEM212, SNRNP35, CCDC144A, CCDC30, CHST12,
CICP27, METTL2B, TRMT10B, GPR137C, RAD1, ZNF445, TCEAL7, ACSM2A, ZNF385C, TNFRSF13C, SPINK9, ORAI2, WDR73, SELENOH, FZD3, FAM111B, IL12RB1, TCF25, RP11-299H22.3, SSTR2, ZNF605, NOVA1, SLC4A5, NAA40, SLC9A4,
MOB4, NDUFS5, C2CD3, AC079834.1, ZNF791, SLC35D4, NEDD4, AC008565.1, PRDM6, MIPOL1, HCAR1, SPP2, C16orf78, SLC36A2, ORC6, CEACAM22P, C2orf92, SYTL2, OR1N2, CYP46A1, C6orf141, NAPEPLD, BBIP1, SOCS5P2, ZNF280D,
AGMAT, TBC1D8B, ABRAXAS1, DPPA2, IZUMO2, AC083899.1, AP002962.1, AHI1, FBXO22, FCAR, RPL24, TCTN1, RP11-158I3.1, HINFP, CASP2, RILPL1, TOMM7, RP11-749H20.3, SNX29P2, MX2, YWHAQP5, TLCD2, PCDHB7, GDPD4, MRPS23,
ACKR2, ASGR1, RP11-715I4.1, USP26, DPY19L3, CCDC125, SLC43A2, ZSCAN30, RP11-111M22.2, CDC20B, ZNF506, HMGB1P37, DACT3, MTRFR, ARHGAP28, HERC2P8, PARP15, ZNF774, RP9, EIF4E, XKR4, RPL21P71, COA8, HRG, FGF5,
SETD6, CERS5, SLC7A14, LUC7L, OPA3, POLG2, NANOG, HMGB3P17, BLMH, FPGT, FOXL2NB, LY6G5B, REL, HERC2P5, ABHD18, THAP5, LRRC72, RP11-864G5.1, CTB-134H23.3, SLC12A3, SLC25A30, PLPP2, USHBP1, CSMD3, L2HGDH,
ADAMTSL3, TNFRSF9, IFNW1, HSD17B2, PRDM14, OLA1P2, FBXO48, ADAM32, NXNL2, NDUFV3, LINC02898, PAEP, ERCC4, INSYN1, ZNF383, TAF8, FAAP24, IL5RA, CCL28, ZNF225, FHL3, ZNF493, CACNA1A, MYO15A, MCOLN3,
RPL23AP49, ZNF726, HNRNPA1P40, FBXL20, RIMKLA, DHODH, SHPRH, ZNF891, FCRL2, SLC25A16, RTL8C, AC004813.1, FBXW10, NCMAP, RPS20, ZNF99, CCDC60, SMAD2, ZNF117, RPL34, ATG10, SLC13A4, DMAC2L, GBP4, CRIPTO
